Organism: Homo sapiens
Source: Gene Ontology annotations
Aspect: biological process
Evidence codes: IBA biological aspect of ancestor; IDA direct assay; IEA electronic annotation; IGI genetic interaction; IMP mutant phenotype; ISS sequence or structural similarity

Genes annotated directly (19):
- CMKLR1 (chemerin chemokine-like receptor 1): involved in, IMP PMID:19443732; IBA
- IL34 (interleukin 34): acts upstream of, IDA PMID:26754294
- MAPK3 (mitogen-activated protein kinase 3): acts upstream of, IGI with MAPK1, IL34 PMID:26754294 | involved in, IEA
- C5AR1 (complement C5a receptor 1): involved in, IEA
- C3AR1 (complement C3a receptor 1): involved in, IEA
- MSTN (myostatin): involved in, ISS; IEA
- THBS1 (thrombospondin 1): involved in, ISS
- PTK2 (protein tyrosine kinase 2): acts upstream of, IGI with IL34 PMID:26754294
- CCL5 (C-C motif chemokine ligand 5): involved in, IDA PMID:16778803
- TNFSF18 (TNF superfamily member 18): involved in, IBA; IEA
- CCL2 (C-C motif chemokine ligand 2): involved in, ISS
- MAPK1 (mitogen-activated protein kinase 1): acts upstream of, IGI with MAPK3, IL34 PMID:26754294 | involved in, IEA
- RARRES2 (retinoic acid receptor responder 2): involved in, IMP PMID:19443732
- CSF1R (colony stimulating factor 1 receptor): acts upstream of, IGI with IL34 PMID:26754294
- CXCL17 (C-X-C motif chemokine ligand 17): involved in, IMP PMID:23115081; IBA; IEA
- CSF1 (colony stimulating factor 1): involved in, IDA PMID:19100238
- MDK (midkine): involved in, IMP PMID:10683378; ISS; IEA
- TRPV4 (transient receptor potential cation channel subfamily V member 4): involved in, IEA
- AKIRIN1 (akirin 1): involved in, ISS; IBA; IEA

GO term: positive regulation of macrophage chemotaxis
Any process that increases the rate, frequency or extent of macrophage chemotaxis. Macrophage chemotaxis is the movement of a macrophage in response to an external stimulus.
Identifier: GO:0010759
Parent terms: is a positive regulation of leukocyte chemotaxis; is a regulation of macrophage chemotaxis; is a regulation of granulocyte chemotaxis; is a positive regulation of macrophage migration
Regulates: positively regulates macrophage chemotaxis
